# negative regulation of epithelial cell proliferation involved in lung morphogenesis (GO:2000795)

Organism: Mus musculus
Source: miEAA, GO Annotations indirect mature

microRNAs (13):
- mmu-miR-136-5p
- mmu-miR-1948-3p
- mmu-miR-205-5p
- mmu-miR-223-3p
- mmu-miR-30e-5p
- mmu-miR-324-3p
- mmu-miR-344d-3p
- mmu-miR-344e-3p
- mmu-miR-410-3p
- mmu-miR-452-3p
- mmu-miR-5101
- mmu-miR-590-3p
- mmu-miR-712-5p
